Organism: Xenopus tropicalis
Source: Gene Ontology annotations
Aspect: molecular function
Evidence codes: IBA biological aspect of ancestor; IEA electronic annotation; ISS sequence or structural similarity

Genes annotated directly (2):
- slc37a3 (solute carrier family 37 member 3): enables, IEA; IBA
- slc47a2 (solute carrier family 47 (multidrug and toxin extrusion), member 2): enables, IEA; ISS

Genes annotated directly: enables, IEA (5):
- slc47a1 (solute carrier family 47 (multidrug and toxin extrusion), member 1)
- LOC100489305 (multidrug and toxin extrusion protein 2)
- slc22a2 (solute carrier family 22 (organic cation transporter), member 2)
- LOC100495963 (multidrug and toxin extrusion protein 2-like)
- LOC100489463 (multidrug and toxin extrusion protein 2-like)

Further genes annotated to more specific terms (16):
abcc10, LOC100485969, abcc12, abcc6, abcb1l.2, abcc4, LOC116406449, abcc1, ralbp1, abcc3, abcc2, abcb1 (provisional), abcg2, LOC100493583, abcb5, abcc5

GO term: xenobiotic transmembrane transporter activity
Enables the directed movement of a xenobiotic from one side of a membrane to the other. A xenobiotic is a compound foreign to the organism exposed to it. It may be synthesized by another organism (like ampicilin) or it can be a synthetic chemical.
Identifier: GO:0042910
Parent terms: is a transmembrane transporter activity
Child terms with annotated genes: ABC-type xenobiotic transporter activity (16)
